Relations of Homo sapiens LNPEP in curated interaction databases, through Pathway Commons

LNPEP interacts with AGT (BioGRID) [PMID 11707427]; ANKFY1 (BioGRID) [PMID 34079125]; ANPEP (BioGRID) [PMID 34709727]; AP2B1 (BioGRID) [PMID 22863883, 34079125]; AQP12B (BioGRID) [PMID 33961781]; AQP3 (BioGRID) [PMID 33961781]; AQP6 (IntAct/BioGRID) [PMID 32296183]; ARF6 (BioGRID) [PMID 34079125]; ASGR2 (IntAct/BioGRID) [PMID 32296183]; ATG16L1 (BioGRID) [PMID 37689310]; ATG9A (BioGRID) [PMID 34369648]; ATP2A1 (BioGRID) [PMID 34079125]; B3GNT8 (BioGRID) [PMID 33961781]; BAGE2 (BioGRID) [PMID 33961781]; BET1 (IntAct/BioGRID) [PMID 29568061]; BTNL8 (IntAct/BioGRID) [PMID 26186194, 28514442, 33961781]; C11orf52 (BioGRID) [PMID 34079125]; CANX (IntAct/BioGRID) [PMID 26496610, 29568061, 35271311]; CAV1 (BioGRID) [PMID 34079125]; CCL22 (IntAct/BioGRID) [PMID 28514442]; CD3E (IntAct/BioGRID) [PMID 26186194, 28514442, 33961781]; CD9 (IntAct) [PMID 26686862]; CDC42 (BioGRID) [PMID 31871319]; CEP152 (IntAct) [PMID 35709258]; CGRRF1 (IntAct/BioGRID) [PMID 32296183].
LNPEP interacts with CLDN4 (BioGRID) [PMID 36237976]; CLEC4E (BioGRID) [PMID 34709727]; CLGN (BioGRID) [PMID 33961781]; CST3 (BioGRID) [PMID 33961781]; CTAG1A (IntAct/BioGRID) [PMID 32296183]; CTAG1B (IntAct/BioGRID) [PMID 32296183]; CYP2J2 (BioGRID) [PMID 33961781]; DHFR2 (BioGRID) [PMID 33961781, 34079125]; DIRAS3 (BioGRID) [PMID 34079125]; DLK1 (BioGRID) [PMID 33961781]; DNAJB9 (BioGRID) [PMID 33961781]; DNAJC1 (BioGRID) [PMID 33957083]; DNAJC2 (BioGRID) [PMID 35271311]; DNAJC25 (BioGRID) [PMID 33957083]; DNAJC5 (BioGRID) [PMID 33957083]; DPP4 (BioGRID) [PMID 34709727]; DROSHA (IntAct/BioGRID) [PMID 26496610]; DUOXA2 (BioGRID) [PMID 33961781]; DYRK1A (BioGRID) [PMID 31024071]; EBAG9 (BioGRID) [PMID 34079125]; EDNRB (IntAct/BioGRID) [PMID 28514442, 33961781]; ELOVL5 (BioGRID) [PMID 34079125]; ESR1 (IntAct/BioGRID) [PMID 31527615]; EWSR1 (BioGRID) [PMID 24999758]; FAM210B (IntAct/BioGRID) [PMID 32296183].
LNPEP interacts with FATE1 (IntAct/BioGRID) [PMID 25416956, 32296183]; FBXO2 (BioGRID) [PMID 33961781]; FBXO6 (BioGRID) [PMID 22268729, 32409323]; FCER1G (BioGRID) [PMID 32296183]; FHIP1A (IntAct) [PMID 34882091]; FHIP1B (IntAct) [PMID 34882091]; FHIP2A (IntAct) [PMID 34882091]; FHOD1 (BIND/BioGRID/HPRD) [PMID 12677009]; GCC1 (IntAct/BioGRID) [PMID 26496610]; GGT7 (IntAct/BioGRID) [PMID 32296183]; GJA1 (BioGRID) [PMID 34079125]; GJD3 (BioGRID) [PMID 34079125]; GLRA2 (IntAct/BioGRID) [PMID 28514442]; GPHA2 (IntAct/BioGRID) [PMID 26186194, 28514442]; GPR107 (IntAct/BioGRID) [PMID 28514442]; GPR42 (IntAct/BioGRID) [PMID 32296183]; GPX8 (IntAct/BioGRID) [PMID 32296183]; GTF2H4 (BioGRID) [PMID 33961781]; HEATR3 (IntAct/BioGRID) [PMID 26496610]; HLA-DPA1 (IntAct/BioGRID) [PMID 26186194, 28514442, 33961781]; HLA-DQA1 (BioGRID) [PMID 33961781]; HLA-DRA (IntAct/BioGRID) [PMID 26186194, 28514442, 33961781]; HNF4A (BIND) [PMID 14988562]; HRAS (BioGRID) [PMID 30442766, 30639242]; HSD17B11 (IntAct/BioGRID) [PMID 32296183, 34079125].
LNPEP interacts with HSD3B7 (BioGRID) [PMID 34079125]; HTR1B (BioGRID) [PMID 33961781]; HYOU1 (BioGRID) [PMID 33961781]; IFITM1 (BioGRID) [PMID 34709727]; IFITM3 (BioGRID) [PMID 34709727]; KCNJ2 (IntAct) [PMID 32541000]; KRAS (IntAct/BioGRID) [PMID 30194290, 30442766, 34079125]; LAMP1 (IntAct/BioGRID) [PMID 29568061]; LAMP2 (BioGRID) [PMID 34079125]; LAMP3 (BioGRID) [PMID 34079125]; LAMTOR1 (BioGRID) [PMID 34079125]; LCN2 (IntAct/BioGRID) [PMID 32296183]; LGALS1 (BioGRID) [PMID 33961781]; LGALS3 (IntAct/BioGRID) [PMID 26186194, 28514442, 33961781]; LGALS7 (BioGRID) [PMID 33961781]; LGALS7B (BioGRID) [PMID 33961781]; LGALS8 (IntAct/BioGRID) [PMID 26186194, 28514442, 33961781]; LGALS9 (IntAct/BioGRID) [PMID 26186194, 28514442, 33961781]; LGALS9B (BioGRID) [PMID 33961781]; LHFPL5 (IntAct/BioGRID) [PMID 32296183]; LMAN1 (BioGRID) [PMID 34079125]; LMAN2L (IntAct/BioGRID) [PMID 28514442, 33961781]; LRRC59 (BioGRID) [PMID 34079125]; LYN (BioGRID) [PMID 34079125]; MARCKS (BioGRID) [PMID 34079125].
LNPEP interacts with MAX (BIND) [PMID 12808131]; MGARP (BioGRID) [PMID 33961781]; MMGT1 (IntAct/BioGRID) [PMID 32296183]; MYC (BIND) [PMID 12808131]; MYO6 (IntAct/BioGRID) [PMID 29467281]; NAPRT (IntAct/BioGRID) [PMID 28514442]; NDUFA13 (IntAct/BioGRID) [PMID 26496610]; NMS (BioGRID) [PMID 33961781]; NPC1 (BioGRID) [PMID 33144569]; NRAS (IntAct/BioGRID) [PMID 30194290, 30442766]; OCLN (BioGRID) [PMID 34079125]; OTULINL (BioGRID) [PMID 31056421]; PNOC (BioGRID) [PMID 33961781]; PPM1H (IntAct/BioGRID) [PMID 27880917]; PRDX3 (BioGRID) [PMID 22863883]; PRKD2 (BIND) [PMID 15231748]; PTPRO (BioGRID) [PMID 28675297]; RAB11A (BioGRID) [PMID 34079125, 37232246]; RAB25 (BioGRID) [PMID 37232246]; RAB2A (BioGRID) [PMID 34079125]; RAB35 (BioGRID) [PMID 34079125]; RAB3B (BioGRID) [PMID 34079125]; RAB4A (BioGRID) [PMID 34079125, 37232246]; RAB5A (IntAct/BioGRID) [PMID 29568061, 34079125]; RAB5C (BioGRID) [PMID 34079125].
LNPEP interacts with RAB7A (BioGRID) [PMID 34432599]; RAB9A (IntAct/BioGRID) [PMID 29568061, 34079125]; RAC1 (BioGRID) [PMID 31871319]; RAC2 (BioGRID) [PMID 31871319]; RAC3 (BioGRID) [PMID 31871319]; REEP4 (IntAct/BioGRID) [PMID 32296183]; REL (IntAct/BioGRID) [PMID 25416956]; RHOA (BioGRID) [PMID 31871319]; RHOB (BioGRID) [PMID 31871319, 34079125]; RHOC (BioGRID) [PMID 31871319]; RHOD (BioGRID) [PMID 31871319]; RHOF (BioGRID) [PMID 31871319]; RHOG (BioGRID) [PMID 31871319]; RHOH (BioGRID) [PMID 31871319]; RHOJ (BioGRID) [PMID 31871319]; RHOQ (BioGRID) [PMID 31871319]; RHOU (BioGRID) [PMID 31871319]; RND1 (BioGRID) [PMID 31871319]; RND2 (BioGRID) [PMID 31871319]; RPN2 (BioGRID) [PMID 36168628]; RYBP (IntAct) [PMID 34316702]; S1PR4 (BioGRID) [PMID 33961781]; SCGB1D1 (IntAct/BioGRID) [PMID 28514442]; SCGB1D4 (IntAct/BioGRID) [PMID 28514442, 33961781]; SDF2L1 (BioGRID) [PMID 33961781].
LNPEP interacts with SEC61B (BioGRID) [PMID 34079125]; SEC62 (BioGRID) [PMID 34079125]; SFTPC (BioGRID) [PMID 33961781]; SIAE (IntAct/BioGRID) [PMID 26186194, 28514442]; SLC2A4 (HPRD) [PMID 18713752]; SLC35E3 (IntAct/BioGRID) [PMID 32296183]; SLC39A9 (IntAct/BioGRID) [PMID 32296183]; SMAD9 (BIND/HPRD) [PMID 15231748]; SSMEM1 (IntAct/BioGRID) [PMID 32296183]; SSR1 (BioGRID) [PMID 34079125]; ST14 (BioGRID) [PMID 33961781]; ST8SIA4 (IntAct/BioGRID) [PMID 28514442, 33961781]; STARD3NL (BioGRID) [PMID 33961781]; STOM (IntAct/BioGRID) [PMID 32296183]; STX4 (BioGRID) [PMID 34079125]; STX6 (BioGRID) [PMID 34079125]; STX7 (BioGRID) [PMID 34079125]; TAF1 (BIND) [PMID 12808131]; TAFA5 (BioGRID) [PMID 33961781]; TAS2R19 (IntAct/BioGRID) [PMID 32296183]; TCF4 (IntAct/BioGRID) [PMID 25416956]; TFRC (BioGRID) [PMID 34709727]; TGFA (BioGRID) [PMID 33961781]; TGOLN2 (IntAct/BioGRID) [PMID 29568061, 35696571]; TLCD4 (IntAct/BioGRID) [PMID 32296183].
LNPEP interacts with TMEM106B (BioGRID) [PMID 33545068]; TMEM17 (IntAct/BioGRID) [PMID 26638075]; TMEM216 (IntAct/BioGRID) [PMID 26638075]; TMEM263 (IntAct/BioGRID) [PMID 26496610]; TMEM267 (IntAct/BioGRID) [PMID 28514442, 33961781]; TMEM35A (IntAct/BioGRID) [PMID 32296183]; TMPRSS11B (BioGRID) [PMID 34709727]; TMPRSS2 (BioGRID) [PMID 34709727]; TMPRSS4 (BioGRID) [PMID 34709727]; TMT1A (BioGRID) [PMID 34079125]; TNF (IntAct/BioGRID) [PMID 26186194, 28514442, 33961781]; TNKS (IntAct/BioGRID/HPRD) [PMID 10988299, 11802774, 12080061]; TNKS2 (IntAct/BioGRID/HPRD) [PMID 10988299, 11802774, 12080061, 22153077]; TRIM67 (BioGRID) [PMID 36215168]; UBQLN1 (IntAct/BioGRID) [PMID 32296183]; UNC93A (IntAct/BioGRID) [PMID 32296183]; VIRMA (BioGRID) [PMID 29507755]; ZFPL1 (BioGRID) [PMID 34079125]; ZRANB1 (BioGRID) [PMID 35944360].